INSR (insulin receptor)
Homo sapiens, KEA3, GTEx.coexp library

Content: genes co-expressed with the kinase across GTEx samples

Co-expressed genes (300):
ANAPC5, BET1L, IGBP1, BNIP3, TMEM258, HEXD, TRPV6, BHLHA15, GIPC2, SERPINI2, PAFAH2, ERP27, ZNF189, LINC01237, AQP12B, P4HB, AUP1, GDPD5, PGM3, WDR13, BCS1L, SH3YL1, SRPRB, JADE1, DCDC2,
ABHD18, SLC16A12, SHC2, CELA2B, MTUS1, ANAPC16, CPA1, PNLIPRP1, KCTD14, PGGHG, MNX1-AS2, SLC25A45, RPL36AL, PGAM1P5, AKR7A3, DHRS12, TMEM18, SEC61A1, NEURL3, INTS10, SLC43A1, CELA3A, STAB2, CLPSL2, SPCS3,
OR4D5, KCNMB3, TMEM97, PRSS1, RFC1, GGA2, FOXA3, PABPC4, AQP8, SEL1L, PEX6, GCG, TTC17, REG1A, INS, SDK1, DPH7, PTF1A, CRACR2B, CDRT15P3, TMED11P, COMTD1, PNLIP, SIX5, GCAT,
EIF4EBP1, ACP2, ACKR5, NUDT9, TPST2, SPAG4, PCMTD1, CATSPERB, ZNF202, RBMX, LINC02905, ONECUT1, N4BP2, AMY2A, ALG2, LMF2, NPHS1, LINC02532, GHDC, FBXL8, GRPR, ERICH5, ZNF75D, ALG5, RHOXF1P1,
HERPUD1, RBPJL, ZFAND1, FNDC3A, CFTR, GPR119, GAS5, PSMD6, SNHG8, DLG3-AS1, NAA16, SYCN, CTRL, CTRC, CELP, GLP1R, SLC30A8, HYI, CENPC, SEC63, TMEM39A, ERN1, FBRSL1, ANKRD62, ARHGEF38,
HSD17B8, SRPRA, PKHD1, ARSL, DDX42, MNX1, SMPDL3B, RRBP1, PLIN5, VAV2, NR5A2, PIKFYVE, ODR4, CEL, SSR4, CTRB2, TMEM150A, SLC33A1, EPB41L4B, ZBTB42, ZSCAN2, ANKRD10, KSR1, CPB1, VPS54,
GPR150, REG1B, MARCHF6, EXOC3L1, KLK1, EIF2AK3, AKAP17A, AGAP5, SPATA13, CTRB1, RBP1, SLC7A2, SYVN1, FAM174B, RASEF, SMC5, KCNK16, SEC61B, SLC38A5, SLC30A2, MKNK1, PHETA1, SPINK1, VASH1-AS1, LGR4,
OR6M1, CFTR-AS1, TAS2R41, GATM, ACSM3, DCAF11, SLC39A14, TMED10, SERP1, FBXW12, UBA5, NOL9, DAP, SLC37A4, ZNF33B, SLC38A10, DM1-AS, ARMCX5, CLPS, ARPIN, RPH3AL, HOMER2, ZNF98, TP53INP1, LHFPL5,
PLEKHH3, AQP12A, ZNF496, NAGLU, GP2, SERPINA4, CELA3B, SNHG7, CBS, PRSS3, LINC01238, GRB10, TUT1, ACTR1B, EEF1AKMT3, CNNM3, DNAJB9, IFRD1, HPN, TMEM214, AKAP7, LINC01143, SEC16B, PRDX4, EEF1D,
AMY2B, PPP2R2D, TLX1, GATAD1, METAP1D, KIRREL2, NTN4, PLA2G1B, EGF, PSEN2, BCAT2, MOGS, TIMCC, SLC4A4, ENKD1, LINC01829, TRHDE, OR6T1, LINC01942, SND1, LINC00339, KLHDC2, FAM3B, MBL1P, GNMT,
SFXN2, TMED6, SSR2, SLC39A5, SPSB4, QTRT1, LINC00543, DANCR, TAF1D, MPV17L, TECPR1, GSTA2, RNF186, SIDT2, CUZD1, ARSD, PACSIN2, ZNF782, ARFGAP3, SCTR, IL22RA1, CMTM8, ERO1B, MAP3K21, FKBP11,
PLPP5, PDIA2, COG3, PRSS16, CHST4, VPS51, CELA2A, LINC01625, XPNPEP1, GUCA1C, TC2N, ANXA4, PDX1, GOLGA8B, PDCD4, CCM2L, SLC25A38, G6PC2, MNX1-AS1, XBP1, OR10G4, GMPPA, CPA2, TMEM52, CLDN10
